Cell type: Regulatory T(Treg) cell, Nasal polyp
Species: Homo sapiens
Database: CellMarker 2.0
Cell Ontology: CL:0000815
Papers: Mechanisms and biomarkers of inflammatory endotypes in chronic rhinosinusitis without nasal polyps. The Journal of allergy and clinical immunology 2020 (PMID 33326802)
Tissue: Nasal polyp
Condition: normal

Marker genes (4):
- IL2RA (interleukin 2 receptor subunit alpha): experiment (PMID 33326802)
- FOXP3 (forkhead box P3): experiment (PMID 33326802)
- CTLA4 (cytotoxic T-lymphocyte associated protein 4): experiment (PMID 33326802)
- IL10 (interleukin 10): experiment (PMID 33326802)
